# ovarian follicle rupture

Organism: Bos taurus
Source: Gene Ontology annotations
Aspect: biological process
Evidence codes: IEA electronic annotation

Disruption of theca cell layer releasing follicular fluid and/or the oocyte.

Genes annotated directly (1):
- NRIP1 (nuclear receptor interacting protein 1): involved in, IEA

Identifier: GO:0001543
Parent terms: is a ovulation cycle process; part of ovulation from ovarian follicle
